Scutigera coleoptrata: curated Gene Ontology annotations
Source: UniProt-GOA
Evidence codes: IDA direct assay; ISS sequence or structural similarity

extracellular region (cellular component, GO:0005576)
- HCX (Hemocyanin subunit X): located in, ISS
- HCC (Hemocyanin subunit C): located in, IDA PMID:12823556
- HCB (Hemocyanin subunit B): located in, IDA PMID:12823556
- HCD (Hemocyanin subunit D): located in, IDA PMID:12823556
- HCA (Hemocyanin subunit A): located in, IDA PMID:12823556
